GO term: positive regulation of phosphatidic acid biosynthetic process
Species: Sus scrofa
Database: Gene Ontology annotations
Description: Any process that activates or increases the frequency, rate or extent of phosphatidic acid biosynthetic process.
Identifier: GO:1905695
Synonyms: positive regulation of phosphatidic acid anabolism; positive regulation of phosphatidic acid biosynthesis; positive regulation of phosphatidic acid formation; positive regulation of phosphatidic acid synthesis; up regulation of phosphatidic acid anabolism; up regulation of phosphatidic acid biosynthesis
Parent terms: is a positive regulation of phospholipid biosynthetic process; is a regulation of phosphatidic acid biosynthetic process
Regulates: positively regulates phosphatidic acid biosynthetic process
Aspect: biological process
Evidence codes: IEA electronic annotation

Genes annotated directly (1):
- NR1H4 (nuclear receptor subfamily 1 group H member 4): involved in, IEA
